Transcription factor: ZNF679 (zinc finger protein 679)
Species: Homo sapiens
Database: ChEA3 tissue library, muscle
Content: genes co-expressed with the factor in samples of this tissue

Co-expressed genes (300):
DPPA3, PRAMEF22, RP11-63E5.1, PRAMEF10, RP11-471N19.1, AC004870.5, TRIM51FP, PRAMEF27, TRIM53AP, TRIM53BP, RP11-321E2.6, ZNF735, RP11-735A19.2, KDM4E, SNAI1P1, PRAMEF5, SSU72L2, FRG2EP, RP11-366M4.19, PRAMEF11, PRAMEF4, MBD3L2, TRIM51G, PRAMEF7, UBTFL7,
RP11-56P9.11, RP11-432M8.9, LEUTX, SSU72L4, TRIM64B, TRIM51HP, TRIM49D2, PRAMEF12, HNRNPCL1, TRIM49D1, PRELID3BP6, MBD3L3, TRIM49B, RP11-321E2.10, PRAMEF2, CTC-512J14.5, PRAMEF20, DUXA, ZSCAN5B, RP11-432M8.8, RP11-219H23.2, PRAMEF6, PRAMEF1, PRAMEF14, RP11-432M8.13,
PRELID3BP4, SSU72L5, RP11-432M8.11, PRAMEF17, RP11-60C6.6, PRAMEF28P, PRAMEF32P, TRIM49, RP11-60C6.5, TRIM48, ZNF280A, RP11-707M1.9, HNRNPCL2, ZNF217, PRAMEF18, RPL7P35, TRIM51DP, TRIM53CP, MBD3L5, SSU72L6, PRR23D1, ALPG, ZSCAN4, RFPL4B, FRG2B,
FRG2C, PRAMEF15, TRIM51, RP11-88I21.1, FRG2, RP11-432M8.12, UBTFL1, ZSCAN5DP, DUXB, FAM90A28P, PRAMEF8, RP11-265D19.6, CT476828.11, CT476828.22, PRAMEF30P, TRIM51BP, ZNF705EP, RP11-432M8.17, PRR23D2, PRAMEF35P, RP11-321E2.13, TRIM51CP, ZSCAN5C, PNP, RFPL4A,
HNRNPCL3, B3GALNT2P1, RP11-107P7.1, NLRP4, TRIM43B, FRG2FP, PRSS58, RP11-321E2.11, KHDC1P1, CTB-25J19.1, DBR1, UBTFL5, FAM90A23, AC073135.3, RP11-554D14.4, ALYREF, RP11-738O11.9, PRAMEF33, RBBP6, USP29, RP11-60C6.8, KLF18, CCNA1, SLC34A2, AC084121.17,
TRIM43, FOXO1B, RFPL4AL1, TAF4B, SIAH1, FAM90A27P, CTD-2325A15.3, RP11-432M8.2, PRAMEF26, RP11-313I2.7, TFIP11, RP11-432M8.19, RP11-1217F2.22, ZNF705A, TRIM43CP, RP11-366M4.8, RFPL2, NT5C1B, PRAMEF36P, RP11-123G9.1, NT5C1B-RDH14, TPRX1, SPMAP2, KHDC1L, PRAMEF9,
DNTT, TRIM49C, PRELID3BP7, TPRX2, KLF17, FAM90A25P, RP11-321E2.5, RFPL1, RP11-366M4.14, C1DP3, NXF1, NEUROG2, PRAMEF25, ATP5PBP7, GTF2F1, TRIM64, RP11-432M8.16, FOXR1, RP11-351I21.7, PTP4A1, TRIM64FP, ATP5PBP3, RP11-506B6.7, RP11-257K9.8, ZNF214,
RP11-321E2.2, RP11-440D17.1, RP11-56P9.4, UBTFL3, C1DP2, ZNF296, C1DP4, PRR20C, TRIM51EP, CLEC17A, RFPL3S, UBTFL6, RP11-554D14.5, RP11-72M10.5, DEFB119, KRT19P1, OR10H1, PRAMEF31P, CTC-360J11.5, ODC1, AC079395.1, PRAMEF13, ZNF551, RP11-440D17.5, BECN2,
CTD-2132H18.5, RP13-177J6.4, USP17L7, ZNHIT6, ZNF705G, ALG1L15P, ZIM3, AC073135.2, PRR20A, PRR20B, PRR20D, PRR20E, RP11-440D17.2, RP11-313I2.10, FAM90A2P, RP11-72M10.7, PDZPH1P, STARP1, BRDTP1, SPAG11A, SPTY2D1, CTC-360J11.6, RPS17P11, RP11-432M8.20, CCR8,
FAM90A17, AP000648.3, TRIM64EP, RP11-360K13.2, ARC, CTR9, ZNF705D, SRSF8, AL008723.1, UBTFL2, FAM90A15, RBMXP4, RP11-292I17.1, CTD-2353N24.1, FAM90A10, H1-6, RFPL3, SSU72P6, TRIM36, SSU72L3, PLEKHG7, MAP2K4P1, RP11-1236K1.8, OXSR1, WDR47,
OR2W6P, RP11-72M10.2, TRIM64DP, RP11-404J24.1, OR4A16, NFYA, PHB1P11, INSM1, FAM218A, CH17-223I5.1, RP11-432M8.3, UTS2, FBXO33, BHLHE22, RP11-357K9.2, RP11-163O19.16, EOMES, CTB-14A14.2, KLHL15, FAM90A13, AC018892.8, OR4F15, AC009237.4, SPANXN3, YTHDC1,
SIRT1, RP11-72M10.8, RP11-369J21.11, CTC-287O8.1, USP17L8, OR4A8, HMGB3P23, AC020915.2, EXOSC10, RP11-1195F20.7, CKBP1, RP11-435F17.3, RP13-177J6.1, RP13-177J6.2, PSPN, SLC10A4, KRT8P50, LINC03052, PRAMEF34P, EEF1A1P36, OR2B6, AL031601.4, SSU72L1, SRRT, SNIP1
